Organism: Homo sapiens
Source: singleCellBase
Tissue: Ovary

Markers, PMID 32505346 (4):
- EPCAM (epithelial cell adhesion molecule)
- CLDN7 (claudin 7)
- CDH1 (cadherin 1)
- KRT19 (keratin 19)

Markers, PMID 32572264 (1):
- EPCAM (epithelial cell adhesion molecule)

Cell type: Epithelial cells, Ovary
Papers: Single-cell transcriptional profiling identifies a cluster of potential metastasis-associated UBE2C+ cells in immature ovarian teratoma | A single-cell landscape of high-grade serous ovarian cancer
